hsa-miR-323-3p
Homo sapiens, miRecords validated targets

Validated targets (1):
- FMR1 (fragile X messenger ribonucleoprotein 1): PMID 20435064
